PID_THROMBIN_PAR1_PATHWAY
Rattus norvegicus, MSigDB C2, Enrichment Map gene sets

Note: members projected from human orthologs

Genes (39):
Prkcb, Rhoa, Gna15, Snx2, Pkn1, Trpc6, F2, Gna11, Gnai2, Gna13, Snx1, Arhgdia, Gnb1, Gna12, Myl2, Dnm1, Prkcg, Plcb3, Plcb1, Arhgef1, Grk3, Plcb2, Zyx, F2r, Dnm2,
Gna14, Gnaq, Prkcd, Pik3r1, Gnai3, Gnao1, Nos3, Gnai1, F2rl2, Vasp, Arrb1, Prkca, Gnaz, Rock2
